C2orf68
Homo sapiens, miEAA, NPInter mature

microRNAs (36):
- hsa-miR-148b-3p
- hsa-miR-744-3p
- hsa-miR-29c-3p
- hsa-miR-148a-3p
- hsa-miR-152-3p
- hsa-miR-103b
- hsa-miR-940
- hsa-miR-670-3p
- hsa-miR-4254
- hsa-miR-141-3p
- hsa-miR-19a-3p
- hsa-miR-30d-3p
- hsa-miR-19b-2-5p
- hsa-miR-3198
- hsa-miR-3163
- hsa-miR-30a-3p
- hsa-miR-495-3p
- hsa-miR-616-3p
- hsa-miR-3116
- hsa-miR-4309
- hsa-miR-3065-3p
- hsa-miR-614
- hsa-miR-4294
- hsa-miR-186-3p
- hsa-miR-29a-3p
- hsa-miR-449b-3p
- hsa-miR-637
- hsa-miR-19b-1-5p
- hsa-miR-26b-3p
- hsa-miR-3074-3p
- hsa-miR-30e-3p
- hsa-miR-4292
- hsa-miR-373-3p
- hsa-miR-29b-2-5p
- hsa-miR-4308
- hsa-miR-3180-3p
